mmu-let-7d-5p
Mus musculus, RegNetwork

Targets (874):
Tab2, Lhx9, Slc16a9, Qars1, Grin2b, Dusp7, Elmo2, Tarbp2, Vash2, Drd3, Lmx1a, Tead4, Nek3, Ceacam14, Xk, Rfx1, Inhbc, Ccdc30, Plxna4, B3gnt1, Zfhx4, Cap1, Nsmce2, Gpx7, Mindy2,
Zmat4, Dnajc1, Siral2, Ccnd2, Txn2, Arl5a, Gad1, Txlna, Fbxl14, Rnf7, Sec24c, Btbd9, Lingo1, Hif3a, Naa30, Pgm2l1, St8sia1, Polr3d, Unc5a, Parp14, Plekhh1, Col1a2, Gng5, Gas7, Ccnj,
Ccnd1, Ubn2, Samtor, Khsrp, Itsn1, Scn5a, Gdf6, Pik3ip1, Rab6b, Nfia, Sec14l1, Gm773, Dock3, Rab11fip4, Ro60, Diaph2, Bzw2, Dlc1, Prlr, Inpp5a, Eif6, Gipc1, Ing3, Gatm, Sack1g,
Snx16, Hook1, Nxt2, Rbfox2, Zc3h3, Fbxl12, Elp1, Ncoa3, Gdap2, Slc16a14, 5430421N21Rik, Tia1, Rragd, Map3k1, Galnt2, Ndst2, Adipor2, Rufy3, Timm17b, Plxnd1, Zfp644, Parp16, Prss22, Prps1, Ints6l,
Cep135, Hmga1, Slitrk5, Gxylt1, Cnot2, 1700028K03Rik, Zfp740, Rnf5, Dnaja2, Lbh, Fate1, Tspan18, Rictor, Bdnf, Zfp2, Pbx2, Hap1, Cacna1e, Dusp6, Dcun1d2, Slf2, Zfp276, Adamts8, Rtl3, Klk10,
Klhl9, Nipal4, Zfp248, Cstf3, Stx3, Col4a2, Sema6a, Slc30a4, Ikbkg, Casp3, Zbtb16, Col24a1, Otud7a, Pdpk1, Cbx2, Onecut2, Bcl7c, Abcb9, Banf2, Il13, Psmd2, Stimate, E2f2, 5031439G07Rik, Pnkd,
Gabra6, Styk1, Tead3, Cntrl, Pptc7, Bcl2l1, Gm904, Smarcc1, Dlst, Eea1, Tgfbr3, Senp2, Chrd, Xkr8, Ppp2r2a, Rrm2, Dusp1, Gabbr2, Abcg1, Elovl4, Wasl, Surf4, Vav3, Tmprss11f, Abi3,
Pdp2, Zswim5, Klhl24, Atosb, Angptl2, Pald1, Il10, Numbl, Ints2, Fgf4, Ptpru, Osmr, Ghr, Zfp697, Mga, Caskin1, Slc8a2, Ms4a13, Cldn8, Fasl, Trib2, Cyp46a1, Cops7b, Wnt9a, Il6,
Zc3h6, Kif21b, Sgms1, Mllt10, Gapt, Gnptab, Grxcr2, Btg2, Rasgrp1, Mbtd1, Slc2a12, Pitpnm3, Klc4, Ikbke, Sema4g, Entpd7, Plxnc1, AW549877, Arhgap17, Tnfrsf4, Usp47, Tecpr2, Slc35c1, Kctd17, Tbx5,
Dyrk1a, Rorc, Ca2, Speg, Sbk1, Lrrc20, Usp32, Fntb, Atxn1, Ly9, AI464131, Col27a1, B3galt1, Hip1, Hoxa4, Ccdc25, Ylpm1, Srfbp1, Arid3c, Slamf6, Msr1, Tpp1, Matcap1, Phf8, Ppargc1b,
Stx17, Vldlr, Tnfaip8l3, Msi2, Amelx, Tmem121b, Prmt2ip, Has2, Adrb3, Gdpd1, Dtx2, Frs2, Spata2, Vstm5, Rp1, Klhl6, Fgd6, Skil, Zbtb10, Cpa4, Gpr137, F13a1, Gga3, Espl1, Efna1,
Trim71, Slc7a14, Igsf9, Kcnc2, Strada, Ppp1r15b, Brd3, Entrep2, Dlgap4, Mbtps2, Ankfy1, Nphp3, Sema4c, Itgb3, Fign, Hlf, Plpp6, Grid2ip, Katnbl1, Wdr37, Zfp462, Map4k3, Ltn1, Olr1, Xpo7,
Dnajb9, Chp1, Mycl, Fam184b, E2f6, Mnt, Tmem41a, Zfp354b, Fras1, Klf8, Zbtb39, Pcdh20, Adamts15, Utrn, Prrx1, Nceh1, Atp2a2, Pld3, Trpm3, Grik2, Ddn, Brwd1, Faxc, Usp38, Bckdk,
Nedd4l, Prrg3, Igdcc4, Adrb2, Ezh2, Sall4, Fkbp15, Lrrc58, Bcl7a, Atxn1l, Zcchc3, Swt1, Zfp322a, Amer3, Ttc9c, Araf, Scd2, Nap1l1, Sema4f, Ccr7, Magt1, Ergic1, Usp24, 9930012K11Rik, Slc25a18,
Tex21, Eml6, Lrrfip1, Gtf2i, Loxl3, Tmem231, Pygo2, Cep164, Tfap2b, Tnfaip3, Apba1, Cep152, Trem1, Ulk2, Btbd3, Cpd, Zfp689, Syt1, Npepl1, Acer2, Cdc34, Usp21, Trpc7, Hoxc9, Pcdh19,
Ikzf2, Slc6a1, Prtg, Pappa, Gnal, Acvr1c, Prdm1, Col15a1, Gpr45, Aqp4, Ap1s1, Mab21l3, Slc26a3, Zzz3, Rfx6, Chd4, Cbx5, Tor1aip2, Nid2, Sox13, Kcnc3, Tut4, Wnt1, Eogt, Lsm11,
Snap23, Vsnl1, Fam135a, Nfxl1, Hdgfl3, Med8, Runx1t1, Myo1f, Luc7l3, Lrig3, Bloc1s6, Stox2, Zbtb26, Nod2, Eda, Abcc10, Igdcc3, Tmem167, Ammecr1l, Igsf1, Insr, Cep120, Soat2, Tspan13, Stk11ip,
Slc12a6, Sh2b3, Ap2s1, Pcp4l1, Kcnc1, Rnf44, Trpm6, Efhd2, Etnk2, Bin3, Kcnc4, Smarcad1, Map3k3, Farp1, Ankrd52, Nr6a1, Lcorl, Tspan2, Gpatch3, Rpusd3, Sigmar1, Nova1, Scn11a, Mecp2, Slc5a6,
Ihh, Hif1an, Sall3, Dusp22, Mxd1, Cacnb4, Snai3, Crtam, Masp1, Arl4d, Hnrnpdl, Eif5b, Plagl2, Stk40, Pskh1, Taf9b, Prodh, Igf2bp1, Cecr2, Edn1, Rdx, Map3k9, Pak1, Map4k4, Liph,
Cemip2, Mycn, Uggt1, Vcf1, Limd1, Acot11, Arhgef15, Esrrb, Adamts12, Slc25a24, St6gal1, Nat8l, Adrb1, Nrarp, Adamts5, Arhgap20, Kremen1, Col4a1, Ddi2, Yeats4, Lratd2, Atp2b3, Rnf38, Prpf38b, Reep1,
Poglut1, Impg2, Hoxa1, Dhx57, Sfmbt1, Syt11, AI846148, Isl1, Strbp, Sass6, Thbs1, Stab2, Ar, Ppp2r1b, Stxbp5, Rb1, Dlgap1, Gpr156, Erich3, Ccny, Mief1, Apbb3, Frmd5, Sec61g, Iqgap2,
Dusp16, Rnf20, Srgap3, Kdm3a, Nkap, Riok3, Crb3, Spryd4, Aak1, Tgds, Clpb, Tspan5, Xirp1, Ythdf3, Slc4a7, Sptbn4, Golt1b, Arhgap26, Cry2, Macrod2, Lpgat1, Dkk3, Dpp3, Dpf2, Ino80d,
Alkbh4, Slc10a7, Skida1, Igf1r, Sf3a3, Spred3, Lin28a, Cpeb2, Bcap29, Gale, Zfyve26, Lrig1, Cpm, Trabd, Yod1, Nrtn, Zbtb5, Dtx4, Mll2, Mmp11, Rab15, Cnnm4, Atxn7l3b, Ercc6, Cpeb3,
Cacfd1, Zfp275, Rab40c, Oprm1, Sowaha, Cr2, Limk2, Vamp1, Son, Sbno1, Ankrd49, Slc6a5, Acvr2a, Syt7, Fbxo32, Braf, Rspo2, Vps26b, Mycbp, Col5a2, Agap1, Clasp2, Kif1b, Epha7, Tmem198b,
Klhdc8b, Zfp512b, Ahctf1, Mex3a, Chd9, Tbkbp1, Csnk2a1, Ppp1r16b, Dennd2b, Kank4, Pde1c, Onecut3, Fcsk, Ppargc1a, Kif2b, Hmga2, Epha4, Snx30, Slc25a35, Ppme1, Edem3, Mob4, Sub1, Hspb2, Prdm2,
Tusc2, 1600012H06Rik, Dcaf15, Rab8b, Chrm1, Slc38a6, Nol4l, Hoxd1, Hic1, Hand1, Arid3b, Arid1b, Ptprd, Psg17, Dennd6b, Psd3, Edem1, Tlnrd1, Tet3, Dzip1, Stard3nl, Letmd1, Dnase1l2, Xpot, Zfp583,
Fabp3, Lgr4, Arhgap28, Gm5878, Klhl31, Slc33a1, Mid1, Akap6, Rnf170, Scyl3, Fnip1, Arrdc4, Calu, Golga7, Cask, Trp53bp1, Foxp2, Pcyt1b, Htr4, Ago4, Lalba, Sp8, Pbx3, Gpr157, Sec16b,
Ssu2, Crtac1, Fndc3b, Nkd1, Slc10a6, Ngf, Slc35d2, Slc24a2, Kctd21, Nemp1, Smim3, Snx27, Lrig2, Lin28b, Palm3, Bach1, Snx5, Styx, Nme4, Loricrin, Rgs8, Prim1, Uhrf2, Cyb561d1, Vstm2a,
B3gnt7, Mgll, E2f5, Tmed5, Fhip2b, Plekhg6, Esyt1, Lonrf3, Socs1, Iqcb1, Clp1, Retreg3, Psors1c2, Cercam, Igf2bp3, Lrfn4, Piga, Atg16l1, Cdv3, Nme6, Gpatch2, Spag16, Zfp553, Defb12, Nlk,
Tmem107, Dgka, Tsc22d2, Gcnt4, Arhgef6, Cgnl1, Ash1l, Cpsf4, Trank1, Trim33, Greb1l, Frmd4b, Idnk, Taok1, Usp12, Rdh10, Ero1a, Trhde, Cldn12, Nras, Tmod2, Col14a1, Zfp280b, D16Ertd472e, Srebf2,
Hic2, Marchf10, Tet2, Ccdc81, Dusp4, Crb2, Dcun1d3, Coil, Trib1, Prb1b, Dcx, Klf14, Rgs16, Ctns, Gns, Slc20a1, Tob2, Aldh6a1, Cdc37, Txlng, Ddx19b, Limd2, Etnk1, Arid3a, Pbx1,
Dmp1, Meis3, Ugcg, Dapk1, Dusp9, Slc22a23, Mdfi, Zfp516, Ttll4, Trim41, Habp4, Kcnk18, Klhl13, Tmprss2, Col4a5, Rasl10b, Cd200r1, Zfp710, Cadm2, Fndc3a, Slc12a9, Zc3hav1l, Mia2, Slco5a1, Abcc5,
Arpp19, Hdlbp, Tmem65, Igf2bp2, Slc31a1, Rtca, Tgfbr1, Ndst3, Zfp341, Nefm, Il12a, Slc31a2, Hmcn1, Ddx19a, Greb1, Lyzl4, Mapk9, Slc30a1, Calm1, Klhl23, Prr14l, Pld5, Rrp12, Dot1l, Hmga1b,
Tsc1, Acta1, Bzw1, Slc4a8, Panx2, Rcc2, Ralb, Abl2, Eif4g2, Dmd, Csrnp2, Jph3, Cacna1d, Syncrip, Zfp282, Crct1, Lcor, Mapk6, Slc5a9, Myrip, B3gat3, AU019823, Mgat4a, Nrbp1, Lbr,
Ttc14, Tnfrsf1b, Trappc1, Pla2g15, Cdc25a, Rbfox1, Galnt1, Izumo1r, Acvr1b, Rfx3, Zfp362, Bahd1, Rbpj, Dagla, Rbm38, Scn8a, Mbd6, Wnt9b, Slc25a27, Mtpn, Neo1, Hsd3b2, Zfp354a, Slc4a4
